# contractile actin filament bundle assembly

Organism: Homo sapiens
Source: Harmonizome dataset GO Biological Process Annotations 2025
Set type: biological process
Association: gene-biological process associations from curated gene annotations
Measurement: association by literature curation

Assembly of actin filament bundles in which the filaments are loosely packed (approximately 30-60 nm apart) and arranged with opposing polarities; the loose packing allows myosin (usually myosin-II) to enter the bundle. (Gene Ontology, GO_0030038)

Genes (18):
- ARRB1 (arrestin beta 1)
- CUL3 (cullin 3)
- DNM2 (dynamin 2)
- FAM171A1 (family with sequence similarity 171 member A1)
- FHDC1 (FH2 domain containing 1)
- ITGB1 (integrin subunit beta 1)
- ITGB5 (integrin subunit beta 5)
- KCTD13 (potassium channel tetramerization domain containing 13)
- LUZP1 (leucine zipper protein 1)
- MYL9 (myosin light chain 9)
- PDCD10 (programmed cell death 10)
- PDLIM1 (PDZ and LIM domain 1)
- PHACTR1 (phosphatase and actin regulator 1)
- RHOA (ras homolog family member A)
- SORBS1 (sorbin and SH3 domain containing 1)
- SRC (SRC proto-oncogene, non-receptor tyrosine kinase)
- TNFAIP1 (TNF alpha induced protein 1)
- ZYX (zyxin)

Link: http://amigo.geneontology.org/amigo/term/GO:0030038
